# hsa-miR-20a-5p (part 3 of 3)

Organism: Homo sapiens
Source: DIANA-TarBase v9

Targets supported by HITS-CLIP, PAR-CLIP, continued:
EFR3A, PTBP2, CHN1, HECA, TANC2, KLF9, FIGNL1, NAA30, MICB, ARL6IP1, DNAJB9, FOXC1, ZBTB47, WDR43, MAPKAP1, RARA, PPP3R1, PCLO, UBE2G1, CEP295, EHBP1, CPA1, EIF4E2, MKKS, USP54,
ZNF770, NACC2, ZNF200, ZBTB11, CAAP1, LMBR1, GOLGA8A, TRIM3, BZW1, CHML, TEAD1, MCM6, RNF31, EIF4A2, ZNF644, KLHDC10, KMO, GRAMD1A, SFSWAP, EDRF1, CKAP2, CCDC25, SH2B3, GNB5, SSRP1,
TENT4B, RC3H2, TAX1BP1, DNAJC5, USP8, PIP4P1, FBXW2, EIF4H, CDC123, NEDD9, VAPB, CWC25, SRPK1, KDM6B, SMC4, PHF20, RSRC2, PRMT1, SOCS6, PRKAR2A, ING3, LSS, MARS1, ARF4, FGD4,
RBM24, SFR1, RAB18, MED1, ANXA2, SMIM13, TBC1D4, LGR4, PDIK1L, MYO3A, PTBP3, KIF3A, PDCD10, SHMT2, LBR, BACE2, NUDT16, RAD23B, DDX6, ZNF236, KIAA1671, TMEM183A, TMEM59, RBM22, NKAPD1,
MTX3, CLK2, SLC16A9, SYNGR3, WWP1, FOXJ3, NOP9, GPR157, EIF5B, DNM1L, NCOA3, PIGU, FBXL5, TOR1AIP1, ELAVL2, DCLK2, MCM3, ZMYM2, LDB2, RNF145, ZNF618, HAPSTR1, NUP88, XRCC2, TLK2,
MED13L, DYNC1H1, ERLIN2, XBP1, PNP, ALYREF, GPCPD1, GRID2IP, SOWAHC, ZBTB40, SOX12, ATP2A2, MTIF3, ZFP92, GSR, EIF4E3, NFIX, PDCD1LG2, SRPK2, BUB1, ADGRL1, MED14, GINS1, PBK, FURIN,
ZNF638, DAG1, ZRANB1, TSLIG2, TPGS2, SNIP1, CDK1, MARCKS, RAB35, COPB1, PAWR, RNF130, CYP2R1, GIGYF1, SYNJ2BP, RELL1, CMIP, IQSEC1, CETN3, ZXDA, SPOP, BICD1, MAP3K14, RUSC1, SETD1B,
MANSC1, NUP188, NFIA, SPAG1, EZR, USP36, SGK1, KIAA0513, ITPR1, RUNDC1, TSPAN9, G6PC3, MARCHF8, ASCC3, CACNB4, ZNF737, LGALSL, ZBED4, DNAJB1, RAN, CRYBG3, PPP1R3E, TUBD1, TM7SF3, OXR1,
KPNA1, ZFHX4, PRDM10, RNF25, BTN3A2, CCT3, SLC33A1, LINS1, DPY19L3, KLF5, SCN2A, SYNRG, LARS2, PEX6, PRMT5, ADGRE5, HM13, ELOVL6, CSNK2A2, USP33, ZNF74, ZBTB37, PPP2R3A, TJP1, FHIP1A,
MCFD2, GUCD1, CARNMT1, DIP2B, CNOT7, CYB5B, SIRT5, XRN1, ZNF697, ASAP1, NHS, RBM18, MTSS2, MEAF6, TTBK2, CYRIA, DDX3Y, DPP8, ADCY6, CREB1, PRKCB, COX7C, JAGN1, SMURF2, STEAP3,
GABBR1, SMARCAD1, TMEM33, PPP4R2, PIK3R1, HNRNPUL2, ATG4B, DERL1, SRRM2, CDC37, MRPS16, SF3A1, SACK1B, DPYSL2, TOMM22, TOB1, RIMS3, ATE1, FUT9, GNL2, SCAMP1, IQSEC2, NT5C1B-RDH14, MBNL1, RBM15,
RNF24, TOR1AIP2, SET, PDPR, LRIG3, SLC30A1, HMGCS1, TTC7B, CUL4A, STRN, SLC38A9, MBD5, FOXK1, RASSF8, PPARD, FAM193B, IGBP1, NANOS1, CALD1, MCUR1, SRSF10, LMBRD1, TMEM115, SCLY, CSDE1,
GPR156, ADISSP, POGLUT3, BCL9L, ZCCHC4, ZNF107, ZNF142, MANEA, PAM, NFE2L2, RAB21, WDFY3, FNIP2, UBR1, DCTN5, CLIC5, DROSHA, PPP1R21, H1-10, PPIB, FSTL5, SPTAN1, RACK1, FAM117A, PDE12,
BICRAL, CPNE2, PROSER3, TOB2, TRAF6, CYTH1, GARRE1, HIP1, RPP14, RETREG2, BNC2, MRPL10, CYP4F3, LXN, MOSMO, FARSB, SMG1, TMTC2, MAST3, AAAS, ZKSCAN5, VKORC1L1, ZFYVE9, EIF4G1, MAPK8IP1,
MAGEC1, RAF1, DNAJC3, MAPK9, UXS1, ARPP19, RFX5, INPP5A, SEC23B, PSMB6, MEMO1, ADGRA3, NHLRC3, TMEM9B, BRD4, ISCU, NFYA, PCNP, MYO6, ZNF780A, APH1A, RNF169, RSBN1L, SLC16A14, SRCAP,
SLC3A2, CEP85, SNX30, PTGR1, MLLT1, HOOK3, CASKIN2, AMD1, TNRC6C, PHF6, ZNF462, SLC11A2, ARCN1, CEP68, RPS6KA5, GPRIN3, SYNE2, ATP11A, BLTP2, AGO4, NKX3-1, L1CAM, ING1, STXBP3, NOTCH1,
ZNF337, LPIN1, HIC2, ERMP1, RPL19, EHF, KCNG3, CALHM2, SPDEF, NSD2, LIPT1, SKIL, PINX1, RNF128, TM2D2, AP2B1, PRPF19, CANX, VCPKMT, EEF2, SQSTM1, PTDSS1, RNF11, PTGES3, ZBTB8A,
ERP44, CCDC126, WASHC4, CASP3, GRWD1, CDK8, KIF1C, UBE2O, KIF3B, PRAG1, FRY, USP30, SLC45A4, DCAF16, BBS10, RAD17, ZNRF2, GPR27, GNAL, LARP4B, STK17B, GAPVD1, IKZF3, ZNF292, NBPF15,
SYNE1, GNPTAB, UNC119B, DHX8, HSD17B7, PKN2, USO1, SLC17A7, BAZ2A, YIF1A, TMED10, FAM219B, ROCK2, TMEM185B, NRM, ZNF148, CHMP3, NCBP2, ZER1, ATXN1, ADPRS, GATAD2A, RNH1, RNF125, HPS3,
PAFAH1B1, PRDX3, MEA1, KMT5B, LRRC58, CAPN15, XIAP, SLC25A15, RFX7, IFT38, MIMS1, MICU3, HACE1, LRCH3, PCDHGA4, PIK3CA, ANGEL2, HELZ, HEATR1, HTR2C, RNFT2, SESN2, CDC42, PPARA, PTPDC1,
IKZF4, RDH10, ZNF451, CD274, RNF138, SCYL1, PKIA, UBN2, COX7A2, ALG13, GMFB, TCF4, SNX19, NOMO1, MARCKSL1, RAD21, TATDN2, SUZ12, FARP2, ATXN3, RAB8B, TLN1, DIAPH2, VSTM2L, NFATC2IP,
NCOA7, PRR14L, TAF6L, ATP5MF-PTCD1, ZDHHC20, ZNF791, SLC25A10, C1GALT1C1, TAF9B, SMAD6, MSANTD4, LRRC8B, PARP6, LMTK2, GFPT1, CTNND1, COG5, DNAJB5, WAPL, ZBTB4, FAM168A, SMC1A, SLC16A10, RALGPS2, RAB7A,
SNAPC2, SNX25, NAP1L4, SIPA1L1, MAPRE1, PALB2, SEPTIN2, SLC6A17, ICAM5, PFN2, CDK14, CRTC3, FLNA, PBX2, ABCC2, LMO3, MBTPS1, ARLN, SMIM30, CEP57, KDM5B, REEP1, ZKSCAN1, BCLAF3, BTBD10,
BAZ1A, NAGK, CYB5D1, TRIM56, PRKACA, ETV5, EPDR1, MAP1LC3B, KAT6B, CFLAR, SEL1L, RAPGEF1, PANX1, ZSWIM8, SETX, CRCP, GCNT2, LARS1, GATA6, KLC4, SUSD6, SOCS5, ZNF134, CEBPZOS, LNX2,
MYO1E, UBE2D1, DUSP8, TET1, CSNK1G1, GJA1, SFXN1, NEFH, ERF, ABCD2, TRAF3, SH3BGRL, VPS4B, GLCE, TOMM70, SOD1, PSMB1, MAPRE2, MORF4L2, LARP4, PM20D2, POFUT1, MED17, LANCL2, CSNK1D,
ERBB2, ERC1, NISCH, SOBP, ANKH, SLC39A9, ANKIB1, RPS23, ARL6IP6, ENPP4, FOXN3, ARPC5, TIGAR, GNL3L, SERINC1, IER3IP1, TARS1, NMT1, FAF2, UBE4A, KIF5A, SYPL1, SLC7A2, MGA, VCP,
SUCO, KNL1, TMEM63B, ANKRD11, BCL11B, MLLT3, PUM1, ZNF704, STRN3, TTC4, HABP4, CNOT8, LSM11, ATRX, NUP210, TRIAP1, NEXMIF, MBP, FGF2, MYO5B, DCUN1D5, PPM1G, NIT1, GRB2, CAND1,
TNFAIP3, SUMF2, UBE3A, ARMH3, SLC39A1, AQR, PPFIA1, SLC38A10, GNB1, BSDC1, PWWP3A, CALCOCO2, PHLDA1, NAP1L5, DMRTA2, ARID4A, ZMYND8, KCNH8, EMP3, LYST, SWAP70, ZNF507, SETD5, NPHP3, S100A4,
LPP, RNF185, HMGN4, RBFOX2, SCAI, SMU1, F11R, METAP2, PSMA1, CR1L, KCNMA1, GK5, TSC1, BICD2, FZD6, MAT2B, PGAM5, GCC2, NDUFB2, POFUT3, MRPL51, SLC25A28, GOSR2, ARHGAP5, EIF3E,
SPTSSA, CNOT4, CSGALNACT1, ITGAV, AFF1, NFATC2, UFL1, MAST2, NDFIP2, POGZ, DYNC1LI2, PHTF2, FERRY3, AGFG2, UBQLN1, CX3CL1, CALM1, KIF5B, GTF2H3, SH3BGRL2, HMG20A, DZIP3, CCDC93, C4orf46, ABCF1,
ELOA, ZFYVE16, SSX2IP, CAMSAP2, DDOST, DTX3L, IPO8, RANBP6, EEA1, CAD, GRPEL1, BCAP29, TMEM214, OSBPL3, TMCC1, RNASEL, TMEM131, CARM1, FAT1, TBCC, ITSN2, TGFBR1, NSUN3, DEF8, TCTA,
ESYT1, DVL2, PIAS2, TBC1D20, PIGK, LRRC8D, IDH1, SHANK3, MYO5A, MKX, SURF4, MGAT5, PRPF4, OXA1L, RO60, STBD1, SCAMP5, SLCO5A1, BRPF1, UBTF, CCDC88A, SAMD10, UBA52, MYL12A, INTS6,
BPNT2, TAB3, CCDC186, LZIC, CCDC47, DHCR24, MRM3, TBC1D13, APEX1, DISC1, UGP2, SAR1A, MRS2, MIGA2, PDK1, NNT, ETF1, ECE1, CPEB4, TMBIM6, ARHGAP18, RAP2B, QSOX2, APPBP2, FBN2,
GDE1, BBS7, LYPLA2, POU2F1, STIL, TMEM65, USP22, CTTNBP2NL, JAG2, UPF2, MATN3, DDX21, ENO2, GPATCH2, SUPT16H, ATP6V0A2, PRLR, RTN3, IREB2, WNK1, PDE4B, M6PR, WDR89, NR4A2, JMY,
GALNT7, KDM5A, EML4, TRPS1, AHCYL2, ZNF532, ABL1, TFG, CAMK2N1, MGAT4A, ENTPD4, CCDC6, PPP2R5A, CALR, MAN1C1, SIKE1, KIAA0232, NCEH1, YTHDC1, TSPYL4, FUBP3, USP51, KLHL2, LLPH, NKRF,
SNRPD1, ARNT, AMER1, PPP1R18, PTPA, ELP1, ZNF71, RBPJ, ZBTB6, EGFR, STT3A, LYN, BMP2K, NR1D2, ERAP1, PDE4D, URB1, KIF11, CCDC50, TMPO, ANKHD1-EIF4EBP3, TXNDC5, FMNL3, RPL4, TGFBR3,
NGLY1, CDH2, OGFRL1, ACVR2A, TNFRSF21, ELF4, ELF1, INTS14, LAMP1, C6orf136, RAPH1, MAP3K2, ITM2C, ATG14, STARD7, RPS14, WWC3, RBBP7, SAMD8, PCGF3, DPP9, CDC42BPA, ARL5B, TIMM44, STARD13,
BOD1L1, SPECC1L, PHC2, TMBIM4, COL19A1, HIPK2, TRIM37, AMOTL1, RSPRY1, SRGAP1, DLG5, LRRC8A, UBR5, CERCAM, TUBGCP3, SLU7, CFDP1, NUP58, DHDDS, RPRD1A, TCF19, PARP14, NEK7, SIN3A, PBX1,
TMEM192, FYN, KTI12, SLC4A8, G3BP1, MTLN, POLR3K, CASP8, CBX2, GATAD2B, TXLNA, STAM, PPM1D, PPP1R3B, KIF2C, ATAD2, SPOPL, EDA2R, PSMA4, GANAB, LIFR, PHF14, ITPR2, TLCD1, NR2C2,
EIF2S1, NCAPD3, STK38, DDX17, RAD50, FSD1L, CORO1C, QKI, LDLRAP1, AHCTF1, DYNLT1, CLASP2, NEIL3, TEX2, FAM135A, HGF, CELSR3, PKNOX1, PER3, PRUNE1, PRDM2, SHCBP1, SLC17A5, EWSR1, PPM1A,
ZNF121, ALMS1, CRIPT, ZNF711, MFN1, KLF6, ATP6AP2, UBAP1, SLC12A6, MBLAC2, PLBD2, FNDC3A, CSE1L, LYSMD3, DICER1, RBMS1, SLC52A2, BRF2, TIPARP, OBI1, ATXN7L3B, YIPF3, CHD8, ADSL, BRD3,
GOLGA1, BAZ1B, UBAC2, RMND5A, LGALS8, ZBTB21, TCF12, POSTN, SALL4, PDXK, ENTPD5, XPNPEP3, RAB11FIP3, APEX2, CLIP4, SEPSECS, USF3, TRIM68, NBEAL2, FNTB, SINHCAF

Targets supported by HITS-CLIP, PAR-CLIP, qCLASH (368):
NOL4L, SIRT1, FLNB, ZFP36, FOSL2, GRSF1, YOD1, RBBP6, EXOSC10, RASA2, ITGA6, CTDNEP1, SLC35F5, MAP7, TMF1, BUD23, NPC1, FRMD4A, ASF1A, RPS6KC1, RBM28, GINS4, ICE1, QARS1, GTF3C4,
MLEC, ARFGEF1, TPRG1L, MDM2, PHKB, PPP2R1B, DNAJA4, TMEM54, MAN1A1, FAM193A, SESN1, VPS26A, RBSN, GTPBP10, VTA1, SNTB1, LNPEP, GNA11, UEVLD, MBTPS2, C6orf120, PGGT1B, NOC3L, GARS1, CFL2,
KLF10, SLC35D1, RPS6KA4, STXBP5, ZFP36L2, TRAM2, CEP97, XRCC6, EIF4EBP2, SLC29A2, NUCKS1, SPRTN, SPCS3, SEMA7A, SIK1, DYRK2, ACVR1B, SAMD12, GATD1, MAF1, ATL3, SMYD5, RIMOC1, NHSL3, CC2D1A,
ATAD5, CHD5, ACD, RGMB, KAT7, FMR1, PPP3CA, SSR3, SSH1, ABCC3, ZZEF1, WDR36, EXOSC5, CUL7, BPTF, AFG2B, MAP3K4, KMT2D, EEF1G, DUSP6, IPMK, SNX5, SCO1, GAK, C9orf40,
ARIH1, UBR3, MAP3K5, USP10, DDHD1, NOTCH2, SDE2, UBXN7, PPP1R37, RNF139, MATCAP2, SGTB, JKAMP, PYGB, SRSF2, RPS24, SUFU, FOSL1, DUSP2, EEIG1, IER3, CCNB1, RPRD2, BLTP3A, TM9SF2,
HNRNPA3, RAB2A, ASPM, SMARCC2, PRRG4, CRTC2, BLTP3B, PRPF8, ATAD2B, RBM34, DIAPH1, FN1, ARL1, LIMK1, ZNF827, ERO1A, MT-CO2, ANKRD33B, ICMT, NAA50, LRP6, ZNF805, LRBA, CLPTM1, SERBP1,
MINK1, UBE2V2, MKNK2, RAB11FIP1, RASAL2, SCAMP2, GNL1, UBE2W, SRP72, LRCH1, PKD2, SEC16A, DDA1, SLC4A1AP, U2SURP, PSMD12, KCTD9, XRCC5, HIRA, CCSAP, ASB1, HECTD1, E2F3, RASSF3, DCAF10,
DIP2C, UBXN2B, ETFA, HSPA8, TM9SF4, ATP6V0E1, ROCK1, PLEKHO2, VLDLR, C2CD2, CLTC, DENND10, ZFP91, PSAT1, RNF103, RIC1, PDIA3, PRXL2C, PON2, SSH2, EPM2AIP1, ZBTB10, OTULIN, MPZL2, GRPEL2,
DNAJC27, TMED8, SYT17, MYL6, NIBAN2, RAB10, RBM33, SNX27, SPATA7, ARHGEF12, CHD2, ALG8, GSPT1, PKD1, MYO1C, CNIH1, USP12, PPP1R12A, ATP6V0D1, PCMTD1, ITPKB, SMCHD1, TGFBI, KDM2A, TUBB4B,
SCRIB, ATG9A, GLO1, PHAF1, TADA2B, EDEM1, ARRDC3, HIF1A, CAMK2N2, SLC22A23, FBXW11, WDR26, MAK16, LMCD1, TRAPPC10, GNS, MAP4K3, HSP90AA1, STYX, ZNF12, SLC38A2, RBP1, UQCRFS1, ZFR, LPGAT1,
CRY2, AXL, EPHA2, NEDD4L, KIF23, LONP2, DUSP5, GBP3, BTBD1, PANK3, GIT2, SH3RF1, PPP1R12B, RPL31, LAMTOR5, MIER2, KAT6A, SACK1D, ZNF608, FNBP4, PHC3, MAP3K9, NETO2, NAA16, CD164,
MRI1, GAB1, CAV1, PATL1, SREBF1, MKRN1, DGKH, ATG2A, TTC39B, MAP3K3, PPIL2, TMED5, XPO4, CDCP1, SMAD3, SECISBP2L, AAK1, RNF10, POLR1B, WASL, SLC12A2, CD46, SFT2D2, MTPN, SDAD1,
MFSD8, TOLLIP, MYCL, NUFIP2, STRN4, CDH1, ZFYVE26, MYCBP2, LRP12, SLC7A5, RAC1, PCNX1, MARCHF6, PABPC4, MTDH, TOR1A, KPNB1, ASPH, KMT2C, ATP13A2, PPP6C, AGFG1, TET3, DHX33, PKP2,
CDCA7, UGCG, DCBLD2, LMAN1, GLS, PGBD4, LTAP1, CNOT11, GSK3B, IFT88, GPR137C, EXOC5, TMEM245, SLC4A7, H2AZ2, E2F2, CTSA, TRIM8, ALDH9A1, CDC23, MTCL2, MAPKAPK5, CDC25A, METAP1, SOCS7,
MGRN1, PRKAB2, DENND1B, ARPC2, CAMTA1, MMS22L, TSR1, SLC25A13, DSTYK, UBE3C, RABGGTB, ITGB4, GGNBP2, LAMC1, CLSTN1, PRKAG2, OGA, HAUS8

Targets supported by HITS-CLIP, PAR-CLIP, qCLASH, qPCR (1):
- ITGB8 (integrin subunit beta 8)

Targets supported by HITS-CLIP, qCLASH (170):
GALNT2 GNAQ TUBA1A PRKAA2 RAB11FIP4 SEL1L3 PHLPP1 RAVER2 MAP3K11 TIMM23 PAIP1 RHOBTB3 MT-ND5 SLC40A1 PTPRG TMEM62 RPN2 MTA2 TTC21B EGR1 CHD1 TOMM20 RETSAT CDCA7L RALGAPA1
PPP4R3A CLCN5 BICC1 TRIM28 LIMS1 TTLL11 ATP6V1G2-DDX39B BCR MNT SLC25A43 AC132217.2 INSR MAP3K6 STRIP2 ATPAF1 TBC1D2 COPS3 MMP24 CMAS SEPTIN10 SH3D19 RGPD5 PDLIM5 VIM PLK2
MANEAL NSUN4 DMD TLNRD1 SUV39H1 MXI1 RASA1 SYNJ1 IMMT NHLRC2 CNNM1 EDN1 CNN3 SEZ6L2 DHRS3 TMEM106B EIF2S3 ABHD12 TSPAN17 NRDC GPR39 NOB1 MYBL1 PXDN IQGAP2
PITRM1 HNRNPUL2-BSCL2 ENSG00000259529 SELENOT PTCD2 HEXA RBPMS EIF3B FOXD1 EXOC6B GAPDH ATP6V1B2 AKAP10 ASAH1 DSC2 TRPC4AP ADGRB3 MYOF HIC1 USP32 ERP29 EIF2AK4 NDUFA10 UBL3 TBC1D9B
CCDC90B NT5E TAF2 ISY1-RAB43 GALNT4 POC1B-GALNT4 PPP1CC FTL FA2H COPA MAST4 CERS6 PACC1 GOT1 UTY DNAJC10 CRLS1 ATF6 BIRC6 DDX19A SP4 DR1 PYGL ZC3H14 DPY19L1
RPL7L1 PDSS2 TRAM1 TMEM178B VPS37A FOXRED2 LPCAT3 MFGE8 EXT1 RBMS2 TMED7 SLC25A46 RAB3GAP2 RNGTT EPAS1 APMAP BMS1 AKIRIN1 DCPS TLCD3A PHF19 ITM2B SRXN1 ANXA5 ENSG00000289503
ARFGEF3 YWHAQ YWHAG LRRK1 LSG1 CMTM7 TNS3 FOXQ1 ATP1A1 IFT54 KDM6A ANKS1A ARHGAP28 AADAT STX12 LGALS1 GTF3C3 RBM41 YTHDF2 VWA1

Targets supported by Luciferase Reporter Assay, PAR-CLIP (2):
- RB1 (RB transcriptional corepressor 1)
- RBL2 (RB transcriptional corepressor like 2)

Targets supported by Luciferase Reporter Assay, qPCR (1):
COL4A3

Targets supported by Microarrays (142):
- ABHD4 (abhydrolase domain containing 4, N-acyl phospholipase B)
- ACSM3 (acyl-CoA synthetase medium chain family member 3)
- ADAM21 (ADAM metallopeptidase domain 21)
- AKT1S1 (AKT1 substrate 1)
- ANXA3 (annexin A3)
- ANXA8 (annexin A8)
- AP1S1 (adaptor related protein complex 1 subunit sigma 1)
- APOD (apolipoprotein D)
- ARL14 (ARF like GTPase 14)
- B3GNT2 (UDP-GlcNAc:betaGal beta-1,3-N-acetylglucosaminyltransferase 2)
- B4GALT6 (beta-1,4-galactosyltransferase 6)
- BAAT (bile acid-CoA:amino acid N-acyltransferase)
- BMAL1 (basic helix-loop-helix ARNT like 1)
- BSG (basigin (Ok blood group))
- C1orf116 (chromosome 1 open reading frame 116)
- CBR4 (carbonyl reductase 4)
- CCDC30 (coiled-coil domain containing 30)
- CCDC88C (coiled-coil and HOOK domain protein 88C)
- CCL20 (C-C motif chemokine ligand 20)
- CCL4 (C-C motif chemokine ligand 4)
- CLCA4 (chloride channel accessory 4)
- CLDN16 (claudin 16)
- CLTRN (collectrin, amino acid transport regulator)
- CORO2B (coronin 2B)
- CSF3 (colony stimulating factor 3)
- CSRP2 (cysteine and glycine rich protein 2)
- CTSV (cathepsin V)
- CXCL1 (C-X-C motif chemokine ligand 1)
- CYP24A1 (cytochrome P450 family 24 subfamily A member 1)
- DAPP1 (dual adaptor of phosphotyrosine and 3-phosphoinositides 1)
- DMKN (dermokine)
- DND1 (DND microRNA-mediated repression inhibitor 1)
- DPY30 (dpy-30 histone methyltransferase complex regulatory subunit)
- DPYSL3 (dihydropyrimidinase like 3)
- EID3 (EP300 interacting inhibitor of differentiation 3)
- EPCAM (epithelial cell adhesion molecule)
- FBXO39 (F-box protein 39)
- FGF5 (fibroblast growth factor 5)
- FH (fumarate hydratase)
- FRRS1 (ferric chelate reductase 1)
- GBP6 (guanylate binding protein family member 6)
- GCNA (germ cell nuclear acidic peptidase)
- GRAMD1C (GRAM domain containing 1C)
- GSTM4 (glutathione S-transferase mu 4)
- H1-1 (H1.1 linker histone, cluster member)
- H2AC25 (H2A clustered histone 25)
- H3-3A (H3.3 histone A)
- H4C15 (H4 clustered histone 15)
- HNRNPF (heterogeneous nuclear ribonucleoprotein F)
- HPF1 (histone PARylation factor 1)
- IFI27 (interferon alpha inducible protein 27)
- IFI44 (interferon induced protein 44)
- IGIP (IgA inducing protein)
- IL24 (interleukin 24)
- IL33 (interleukin 33)
- INSIG2 (insulin induced gene 2)
- INTS13 (integrator complex subunit 13)
- IPO11 (importin 11)
- KCTD1 (potassium channel tetramerization domain containing 1)
- KRT6B (keratin 6B)
- KRTAP5-10 (keratin associated protein 5-10)
- LBP (lipopolysaccharide binding protein)
- LMO7 (LIM domain 7)
- LY6E (lymphocyte antigen 6 family member E)
- MAD2L2 (mitotic arrest deficient 2 like 2)
- MAZ (MYC associated zinc finger protein)
- MFAP5 (microfibril associated protein 5)
- MNAT1 (MNAT1 component of CDK activating kinase)
- MRGPRX3 (MAS related GPR family member X3)
- MRGPRX4 (MAS related GPR family member X4)
- MYADM (myeloid associated differentiation marker)
- MYPN (myopalladin)
- NAV3 (neuron navigator 3)
- NCF2 (neutrophil cytosolic factor 2)
- NECTIN2 (nectin cell adhesion molecule 2)
- NEMP1 (nuclear envelope integral membrane protein 1)
- NENF (neudesin neurotrophic factor)
- NRG1 (neuregulin 1)
- NSF (N-ethylmaleimide sensitive factor, vesicle fusing ATPase)
- OAT (ornithine aminotransferase)
- OLR1 (oxidized low density lipoprotein receptor 1)
- OR5B21 (olfactory receptor family 5 subfamily B member 21)
- P2RX7 (purinergic receptor P2X 7)
- PCP2 (Purkinje cell protein 2)
- PELP1 (proline, glutamate and leucine rich protein 1)
- PGLYRP2 (peptidoglycan recognition protein 2)
- PHGR1 (proline, histidine and glycine rich 1)
- PIK3C2G (phosphatidylinositol-4-phosphate 3-kinase catalytic subunit type 2 gamma)
- PLAAT4 (phospholipase A and acyltransferase 4)
- PLAC1 (placenta associated 1)
- PLAC8 (placenta associated 8)
- PLAC8L1 (PLAC8 like 1)
- PLN (phospholamban)
- PLPP2 (phospholipid phosphatase 2)
- PNLIPRP3 (pancreatic lipase related protein 3)
- PRR14 (proline rich 14)
- PRR7 (proline rich 7, synaptic)
- PSG4 (pregnancy specific beta-1-glycoprotein 4)
- PTGS1 (prostaglandin-endoperoxide synthase 1)
- PYROXD2 (pyridine nucleotide-disulphide oxidoreductase domain 2)
- RAC2 (Rac family small GTPase 2)
- RAET1E (retinoic acid early transcript 1E)
- RAET1L (retinoic acid early transcript 1L)
- RANGAP1 (Ran GTPase activating protein 1)
- RPL22 (ribosomal protein L22)
- RSPO1 (R-spondin 1)
- RUVBL2 (RuvB like AAA ATPase 2)
- SCAF1 (SR-related CTD associated factor 1)
- SCEL (sciellin)
- SEMA3A (semaphorin 3A)
- SEPTIN3 (septin 3)
- SERPINA3 (serpin family A member 3)
- SERPINB13 (serpin family B member 13)
- SERPINB7 (serpin family B member 7)
- SIGLEC15 (sialic acid binding Ig like lectin 15)
- SIGMAR1 (sigma receptor chaperone 1)
- SKA1 (spindle and kinetochore associated complex subunit 1)
- SLC10A5 (solute carrier family 10 member 5)
- SLC27A6 (solute carrier family 27 member 6)
- SLX4IP (SLX4 interacting protein)
- SNCA (synuclein alpha)
- SPRR1B (small proline rich protein 1B)
- ST6GALNAC4 (ST6 N-acetylgalactosaminide alpha-2,6-sialyltransferase 4)
- STIP1 (stress induced phosphoprotein 1)
- TAGLN2 (transgelin 2)
- TAS2R4 (taste 2 receptor member 4)
- TAS2R5 (taste 2 receptor member 5)
- TBC1D8B (TBC1 domain family member 8B)
- TEKT5 (tektin 5)
- TEX30 (testis expressed 30)
- TMEM139 (transmembrane protein 139)
- TMEM229B (transmembrane protein 229B)
- TMEM230 (transmembrane protein 230)
- TSPAN7 (tetraspanin 7)
- TWF2 (twinfilin actin binding protein 2)
- UBE2T (ubiquitin conjugating enzyme E2 T)
- VEGFB (vascular endothelial growth factor B)
- VGF (VGF nerve growth factor inducible)
- ZBED2 (zinc finger BED-type containing 2)
- ZFP62 (ZFP62 zinc finger protein)
- ZNF514 (zinc finger protein 514)
- ZWILCH (zwilch kinetochore protein)

Targets supported by Microarrays, PAR-CLIP (24):
ACTA2, AMMECR1, ATF7IP2, ATG16L1, C12orf76, C1orf210, C3orf52, CGAS, DNAJB4, FSCN1, GDI2, GPR65, KIF4A, KLHL28, METTL4, MLLT11, MMAA, OXNAD1, PIGN, PIK3C2B, PUS10, PYCR1, SELENOI, SETD7

Targets supported by Microarrays, PAR-CLIP, qCLASH (3):
- DUSP1 (dual specificity phosphatase 1)
- POLRMT (RNA polymerase mitochondrial)
- RFC3 (replication factor C subunit 3)

Targets supported by Microarrays, qCLASH (6):
- IGFBP3 (insulin like growth factor binding protein 3)
- MTBP (MDM2 binding protein)
- SPTLC3 (serine palmitoyltransferase long chain base subunit 3)
- MT-ND2 (mitochondrially encoded NADH dehydrogenase 2)
- CHAC1 (ChaC glutathione specific gamma-glutamylcyclotransferase 1)
- CBX4 (chromobox 4)

Targets supported by PAR-CLIP (815):
ABCF2, ABHD5, ABITRAM, ABT1, ACADM, ACTG1, ACTR1B, ADAM19, ADAMTS3, ADAT2, ADCY7, ADGRG5, AGBL3, AGPAT4, AGPS, AHCY, AHNAK, AHR, AIFM2, AK4, AKAP17A, ALDH16A1, ALG1, ALG10B, ALG11,
ALG5, ALKBH3, ALKBH8, ANAPC15, ANKRD16, ANO10, ANO6, ANTXR2, AOC2, AP1S3, AP4S1, APOBEC3B, APOBEC3D, APOBEC3F, APOBEC3G, APPL1, AQP3, AREL1, ARF5, ARHGEF16, ARHGEF2, ARID1A, ARL15, ARL5A, ATF7,
ATG5, ATP13A3, ATP13A5, ATP5F1A, ATP5IF1, ATP6V0A4, ATP6V0B, ATXN7-1, AUNIP, AZI2, AZIN1, B3GALT6, B3GNT3, B3GNT5, BACH1, BCL11A, BCL2L13, BCS1L, BEND4, BET1, BET1L, BLCAP, BLNK, BLOC1S3, BLOC1S6,
BMP8B, BMPR1A, BNIP3L, BSCL2, BTLA, C11orf58, C19orf44, C19orf47, C1GALT1, C1orf52, C2orf69, C6orf47, CADM1, CALCOCO1, CALCRL, CALM2, CAMK2G, CAPZA2, CARD8, CARF, CASZ1, CAV2, CBFA2T2, CBFB, CBR1,
CBX8, CCDC138, CCDC14, CCDC141, CCDC59, CCHCR1, CCN1, CCN3, CCNF, CCNL1, CD226, CD33, CD48, CD70, CDC25B, CDC40, CDC42EP3, CDH18, CDH24, CDK2AP2, CDKN1B, CDT1, CDV3, CEBPB, CECR2,
CELF2, CEP41, CERK, CFAP184, CFAP54, CHAC2, CHLSN, CHST3, CHURC1, CIB2, CKAP4, CLCC1, CLDN11, CLN3, CLUH, CMKLR1, CNIH4, COA4, COA8, COG2, COG8, COLQ, COMMD3, COMMD6, COPS4,
COPS5, COQ2, COX7A2L, CREB3L1, CREB5, CRK, CSF2RB, CSNK1G2, CTNNA1, CTSL, CTU1, CUTC, CUX1, CXCL3, CXCL5, CXCL6, CXorf38, CYB561D1, CYB5R1, CYP27A1, CYTIP, DAB2, DAZAP2, DBNL, DCAF5,
DCAF7, DCAF8L2, DDIAS, DENND1C, DHX32, DIPK2A, DNAJC17, DNAJC9, DNM2, DOK2, DRAM1, DSE, DTNA, DUS3L, DUSP22, DVL3, EBNA1BP2, ECD, EDC4, EEF1D, EGLN3, EHD4, EIF2AK2, EIF2D, ELK1,
ELMO2, EMC10, EMC3, EMC7, EMD, ENSA, ENSG00000272822, ENSG00000285526, ENTPD1, ENTPD6, EPHX1, EPS15L1, ERAP2, ERI1, ETAA1, EXOC7, FADS1, FAM120AOS, FAM133A, FAM13A, FAM53C, FAS, FASTK, FBXL6, FBXL7,
FBXO7, FCF1, FCRLA, FGFBP1, FGL2, FICD, FIGN, FIRRM, FIZ1, FLYWCH1, FNDC10, FSBP, FSD2, FTSJ1, FYRD1, GAB2, GCA, GCH1, GCOM1, GDAP1, GFER, GGH, GIPC1, GIPC2, GJA3,
GKAP1, GLE1, GLT8D1, GMPR, GNAI2, GOLGA8B, GPAM, GPR137, GPR183, GPR37, GRB14, GSTO2, GTPBP1, GTPBP2, GTPBP4, GYG1, H2AX, H3-3B, HAS3, HAUS5, HBB, HBD, HBE1, HBS1L, HDGF,
HDHD3, HLA-DPA1, HMGCL, HMMR, HMX3, HNRNPH1, HNRNPU, HOMER2, HOXA6, HOXC6, HR, HRH1, HRH3, HS3ST3B1, HSBP1L1, HSPA2, HTRA2, HYCC1, IFIT5, IL12A, IL2RB, IL4R, IL6R, ILDR1, ING2,
INHBA, INPP5B, INPP5E, IP6K2, IQCB1, IRAK1, IRF1, IRF8, ITGB1, ITPA, JADE2, JCAD, JMJD1C, JPT1, JRKL, KCNB1, KCNQ4, KCTD21, KDELR2, KIAA0040, KIF12, KIF22, KL, KLC1, KLHL12,
KLHL3, KMT2E, KNSTRN, KPNA2, KPNA6, KREMEN1, KRT81, LAMP5, LAMTOR1, LARGE2, LARP7, LCK, LDAH, LIMD1, LIPH, LITAF, LLGL1, LPCAT4, LRIF1, LRP11, LRRC56, LSM1, LSM12, LSM3, LTBP4,
LTV1, MAD2L1, MBD3, MC1R, MCCC2, MCF2L, MCL1, MCMBP, MCTP2, MECP2, MED21, MED22, MESD, METTL13, MFAP3, MFSD2A, MGARP, MGST1, MKS1, MMRN2, MOB1B, MOB3A, MOB3B, MOSPD1, MPI,
MPPE1, MROH1, MRPL19, MRPL24, MRPL4, MRPL43, MRPL49, MRPS33, MRRF, MSN, MSR1, MSTO1, MTA1, MTARC2, MTCP1, MTERF1, MTERF4, MTG2, MTPAP, MXD1, MXD3, NAA11, NADK, NALF2, NBL1,
NBPF1, NBPF10, NBPF14, NCKAP5L, NDEL1, NDUFA11, NDUFS2, NDUFS8, NECTIN1, NEK8, NELFB, NEU3, NFKBIA, NGRN, NHLH1, NIPAL1, NIPSNAP3B, NKIRAS2, NLE1, NME6, NMUR2, NOAZFP, NOPCHAP1, NPNT, NQO1,
NRG4, NSMCE2, NUCLEOLIN, NUDT19, NUMBL, NUP37, NUP42, NUP54, OAS3, OCLN, OR7C2, ORAI1, ORC1, OTUD4, OTUD6B, OTX1, OXSM, PAFAH1B2, PARD6B, PARD6G, PARK7, PARP1, PARP10, PARVB, PAX6,
PAXBP1, PCDH15, PDCD4, PDCD6, PDE3B, PDE4A, PDIA4, PDIA6, PDP1, PDPK1, PDZD11, PET117, PFAS, PGM3, PHACTR2, PI3, PIF1, PIGW, PIK3C2A, PIPOX, PITX2, PIWIL1, PJA2, PLCL2, PLCXD2,
PLEKHB2, PLEKHG6, PLPP1, PLPP3, PMF1, PNKD, PNMA5, PNPLA8, POLD3, POLDIP3, POLR1D, POLR2F, POMGNT1, PON1, POU2AF1, POU3F1, PPIL6, PPL, PPM1B, PPP1CA, PPP1R3D, PRCC, PRCP, PRDM14, PRELID1,
PRR5, PRXL2B, PSMB5, PSMD9, PTK2B, PTK7, PTPN2, PTPN7, PUDP, PWWP2B, PXYLP1, QNG1, QSOX1, RAB11A, RAB11FIP5, RAB14, RAB39B, RAB3D, RAB4A, RAD18, RAD51D, RAD9A, RBBP8, RBCK1, RBP3,
RCE1, RECQL4, RERE, REST, REXO1, RFC1, RFX8, RGS10, RGS20, RGS3, RGSL1, RHBDD2, RHOF, RHOQ, RIN1, RNASEK-C17orf49, RND3, RNF111, RNF113A, RNF149, RNF26, RNF38, RNF6, RP1, RPL15,
RPL18, RPL23A, RPL27A, RPL36A, RPL36AL, RPL7, RPL7A, RPS17, RPTOR, RRM2, RRN3, RSAD2, RSL24D1, RSRC1, RTN4, RTP4, RUNX1, S100A16, S100P, S1PR1, SAE1, SAFB, SALL3, SAMD9L, SANBR,
SAP30BP, SAT2, SATB2, SBF1, SBK1, SCAMP3, SCAND3, SCNN1G, SDF4, SDHC, SDHD, SDSL, SEC14L1, SELENOF, SELENOM, SEM1, SEMA4B, SERINC3, SERTAD2, SETDB1, SF3B4, SGPL1, SGPP2, SH3TC1, SIX1,
SLAMF1, SLC10A4, SLC12A7, SLC1A1, SLC22A3, SLC24A1, SLC25A17, SLC25A21, SLC26A11, SLC2A14, SLC35A1, SLC35B4, SLC35F3, SLC39A14, SLC39A7, SLC4A4, SLC52A1, SLC5A6, SLC60A2, SLC6A3, SLC6A9, SLCO4C1, SMC6, SMCO1, SMG9,
SMIM7, SNAP29, SNAPIN, SNRK, SNRPD3, SNX8, SNX9, SOCS3, SP3, SPATA13, SPC25, SPINT2, SPMIP1, SRA1, SRRM1, ST3GAL1, STAG2, STARD10, STAT5A, STAT5B, STK11, STMN1, STMP1, STRIP1, SUMF1,
SUPV3L1, SUV39H2, SYMPK, SZRD1, TAAR6, TACO1, TAF1C, TAPBP, TBC1D10C, TBC1D24, TBC1D5, TBKBP1, TBX19, TCIRG1, TDRD12, TECPR1, TELO2, TENT5A, TEX12, TG, TGFB1I1, THG1L, THUMPD1, TIGD6, TIMM17A,
TIMM8A, TIMM8B, TLR1, TMA16, TMCO1, TMEFF1, TMEM123, TMEM134, TMEM182, TMEM205, TMEM25, TMEM250, TMEM64, TMEM68, TMEM70, TMEM79, TMEM9, TMEM97, TMPPE, TNFRSF10A, TNFSF11, TNFSF13B, TNK1, TNNT1, TNRC6A,
TOMM40, TP53, TP73, TRADD, TRAPPC3, TRIB3, TRIM14, TRIM22, TRIM35, TRIM59, TRIQK, TRIR, TSEN34, TSEN54, TSN, TSPAN31, TTC31, TUBA1C, TUSC2, TWIST1, TWNK, TYRO3, U2AF1L4, UBASH3A, UBC,
UBE2D2, UBE2D3, UBE2D4, UBE2E3, UBE2J2, UBXN2A, UBXN6, UBXN8, UCP3, UGDH, ULK3, UMAD1, UQCC4, URGCP, URI1, USH1G, USP26, USP39, UTP23, VBP1, VCF1, VCL, VGLL4, VPS25, VPS26C,
WBP11, WDCP, WDR37, WDR82, WDTC1, WNT7B, XRCC3, XRRA1, YBX2, ZBED8L, ZBTB14, ZBTB3, ZBTB35, ZC3H10, ZDHHC11, ZDHHC3, ZDHHC6, ZEB1, ZFAT, ZFP82, ZFTA, ZFYVE1, ZHX1-C8orf76, ZIC5, ZKSCAN2,
ZMAT2, ZMAT3, ZNF133, ZNF165, ZNF180, ZNF195, ZNF217, ZNF284, ZNF318, ZNF320, ZNF391, ZNF394, ZNF397, ZNF417, ZNF429, ZNF473, ZNF518A, ZNF518B, ZNF525, ZNF526, ZNF544, ZNF549, ZNF624, ZNF681, ZNF714,
ZNF717, ZNF772, ZNF792, ZNF8, ZNF800, ZNF813, ZNF839, ZNF845, ZNF850, ZNF891, ZNF91, ZNF99, ZSCAN12, ZSCAN20, ZWINT

Targets supported by PAR-CLIP, qCLASH (10):
- ATP1B1 (ATPase Na+/K+ transporting subunit beta 1)
- CES2 (carboxylesterase 2)
- DEPDC1 (DEP domain containing 1)
- FTH1 (ferritin heavy chain 1)
- KHSRP (KH-type splicing regulatory protein)
- PLK3 (polo like kinase 3)
- PNPO (pyridoxamine 5'-phosphate oxidase)
- TRAF4 (TNF receptor associated factor 4)
- ZNF354B (zinc finger protein 354B)
- ZNF92 (zinc finger protein 92)

Targets supported by qCLASH (90):
AACS, ABCD3, ALG3, AMACR, ATOH1, ATP5F1E, BBC3, CAPN1, CCDC86, CCT6A, CENPX, CHCHD4, COIL, COP1, COTL1, COX5B, COX6A1, CTSC, DNAH10, EEF1B2, EIF3K, EIF4EBP1, ENSG00000268400, FAAP100, FOS,
GABARAPL1, GC, GMPPB, GPX2, H3C8, HDAC7, HELB, HELZ2, HES1, HOXA1, HSD11B2, LOC114841035, LYZ, MAP3K21, MCM5, MID1IP1, MITF, MPV17L2, MRPL39, MT-ATP8, MT-CO1, MT-CYB, MT-ND1, MT-ND3, MT-ND4,
MT-ND4L, MT1E, NFE2L3, NPDC1, NR2F6, PAFAH1B3, PCGF6, PGAM1, PHKA2, PHKG2, PHYH, POLE4, PPIAL4G, PSMD3, RAB20, RAB43, RAD51C, RIPK2, RPL5, RPLP0, RPLP1, RPS27, RPS7, SELENOS, SF3B6,
SPNS1, STOML1, STX4, TCEA1, TIGD1, TMEM11, TNFSF12-TNFSF13, TRAP1, TRIP13, TUBA1B, TUBG1, UBE2G2, VPS33A, WDR77, YBX1

Targets supported by qPCR (1):
MMP2
